# Zbtb17 (zinc finger and BTB domain containing 17)

Organism: Mus musculus
Source: TFLink, small-scale evidence

Targets (2):
- Slc11a1 (solute carrier family 11 (proton-coupled divalent metal ion transporters), member 1): inferred by curator [TRRUST]; PMID 29087512, 12840021
- Mapk8 (mitogen-activated protein kinase 8): inferred by curator [TRRUST]; PMID 29087512, 19815509
